Organism: Schizosaccharomyces pombe
Source: Gene Ontology annotations
Aspect: molecular function
Evidence codes: IBA biological aspect of ancestor; IEA electronic annotation; ISM sequence model; ISO sequence orthology; ISS sequence or structural similarity

Genes annotated directly (3):
- bet4: contributes to, IBA | enables, IEA; ISS
- ptb1: contributes to, IBA | enables, IEA; ISO; ISS
- cwp1: enables, ISM PMID:9781874

GO term: Rab geranylgeranyltransferase activity
Catalysis of the reaction: 2 geranylgeranyl diphosphate + protein-cysteine = 2 S-geranylgeranyl-protein + 2 diphosphate. This reaction is the formation of two thioether linkages between the C-1 atom of the geranylgeranyl groups and two cysteine residues within the terminal sequence motifs XXCC, XCXC or CCXX. Known substrates include Ras-related GTPases of a single family and the Rab family.
Identifier: GO:0004663
Synonyms: geranylgeranyl-diphosphate,geranylgeranyl-diphosphate:protein-cysteine geranyltransferase activity; GGTase-II activity; GGTaseII activity; protein geranylgeranyltransferase type II activity; Rab-protein geranylgeranyltransferase activity; RabGGTase activity
Parent terms: is a protein geranylgeranyltransferase activity
